immune response in nasopharyngeal-associated lymphoid tissue
Canis lupus familiaris, Gene Ontology annotations

An immune response taking place in the nasopharyngeal-associated lymphoid tissue (NALT). NALT includes the tonsils and adenoids.

Identifier: GO:0002395
Synonyms: immune response in NALT
Parent terms: is a immune response in gut-associated lymphoid tissue
Aspect: biological process
Evidence codes: IEA electronic annotation

Genes annotated directly (1):
- BPIFA1 (BPI fold containing family A member 1): involved in, IEA
